Organism: Homo sapiens
Source: GenCC gene-disease validity submissions

Genes (2):
- SMARCA4 (SWI/SNF related BAF chromatin remodeling complex subunit ATPase 4): supportive (autosomal dominant, Orphanet) PMID:20137775 PMID:21566516
- SMARCB1 (SWI/SNF related BAF chromatin remodeling complex subunit B1): supportive (autosomal dominant, Orphanet) PMID:10521299

Disease: familial rhabdoid tumor
Identifier: MONDO:0016473
